Downregulated genes rheumatic diseases and covid-19
Homo sapiens, Enrichr library Enrichr Users Contributed Lists 2020

Set type: gene lists contributed by users
Resource: https://maayanlab.cloud/Enrichr

Genes (16):
- ARHGDIG (Rho GDP dissociation inhibitor gamma)
- BOLA2 (bolA family member 2)
- BOLA2B (bolA family member 2B)
- FAM3D (FAM3 metabolism regulating signaling molecule D)
- IGFBP6 (insulin like growth factor binding protein 6)
- KCNA5 (potassium voltage-gated channel subfamily A member 5)
- KCNK10 (potassium two pore domain channel subfamily K member 10)
- LYPD2 (LY6/PLAUR domain containing 2)
- NLRP4 (NLR family pyrin domain containing 4)
- OBSL1 (obscurin like cytoskeletal adaptor 1)
- PALM (paralemmin)
- PRSS22 (serine protease 22)
- SHD (Src homology 2 domain containing transforming protein D)
- SRPX (sushi repeat containing protein X-linked)
- TAGLN (transgelin)
- VMO1 (vitelline membrane outer layer 1 homolog)
